uterine fibroid
Xenopus laevis, Alliance of Genome Resources disease annotations

An uterine benign neoplasm derived from the smooth muscle layer of the uterus.

Identifier: DOID:13223
Synonyms: leiomyoma of corpus uteri; plexiform leiomyoma; UL; uterine fibroids; uterine leiomyoma; uterus fibroma
Parent terms: is a fibroma; is a uterine benign neoplasm; is a leiomyoma
Child terms with annotated genes: subserous uterine fibroid (2)
Evidence codes: IEA electronic annotation

Associated genes (20):
- ntm.L (neurotrimin L homeolog): marker via orthology, IEA based on NTM (Hsa)
- dapk1.S (death associated protein kinase 1 S homeolog): implicated via orthology, IEA based on DAPK1 (Hsa)
- ada.L (adenosine deaminase L homeolog): implicated via orthology, IEA based on ADA (Hsa)
- col4a1.L (collagen, type IV, alpha 1 L homeolog): marker via orthology, IEA based on COL4A1 (Hsa)
- nuak1.S (NUAK family kinase 1 S homeolog): implicated via orthology, IEA based on NUAK1 (Hsa)
- col4a2.L (collagen, type IV, alpha 2 L homeolog): marker via orthology, IEA based on COL4A2 (Hsa)
- bet1l.S (Bet1 golgi vesicular membrane trafficking protein like S homeolog): implicated via orthology, IEA based on BET1L (Hsa)
- irs1.L (insulin receptor substrate 1 L homeolog): marker via orthology, IEA based on IRS1 (Hsa)
- ada.S (adenosine deaminase S homeolog): implicated via orthology, IEA based on ADA (Hsa)
- col4a2.S (collagen, type IV, alpha 2 S homeolog): marker via orthology, IEA based on COL4A2 (Hsa)
- dapk1.L (death associated protein kinase 1 L homeolog): implicated via orthology, IEA based on DAPK1 (Hsa)
- col4a1.S (collagen, type IV, alpha 1 S homeolog): marker via orthology, IEA based on COL4A1 (Hsa)
- irs1.S (insulin receptor substrate 1 S homeolog): marker via orthology, IEA based on IRS1 (Hsa)
- col6a3.S (collagen type VI alpha 3 chain S homeolog): marker via orthology, IEA based on COL6A3 (Hsa)
- col6a3.L (collagen type VI alpha 3 chain L homeolog): marker via orthology, IEA based on COL6A3 (Hsa)
- tnrc6b.S (trinucleotide repeat containing 6B S homeolog): implicated via orthology, IEA based on TNRC6B (Hsa)
- ntm.S (neurotrimin S homeolog): marker via orthology, IEA based on NTM (Hsa)
- tnrc6b.L (trinucleotide repeat containing 6B L homeolog): implicated via orthology, IEA based on TNRC6B (Hsa)
- nuak1.L (NUAK family kinase 1 L homeolog): implicated via orthology, IEA based on NUAK1 (Hsa)
- ada.2.S (adenosine deaminase, gene 2 S homeolog): implicated via orthology, IEA based on ADA (Hsa)
